Fanconi anemia complementation group R
Xenopus tropicalis, Alliance of Genome Resources disease annotations

A Fanconi anemia that has material basis in heterozygous mutation in the RAD51 gene on chromosome 15q15.

Identifier: DOID:0111090
Synonyms: Fanconi anemia of complementation group R; FANCR
Parent terms: is a autosomal dominant disease; is a Fanconi anemia
Evidence codes: IEA electronic annotation

Associated genes (1):
- rad51 (RAD51 recombinase): implicated via orthology, IEA based on RAD51 (Hsa)
